# CDK4 (cyclin dependent kinase 4)

Organism: Homo sapiens
Source: PTMsigDB
Category: kinase substrate sites curated by PhosphoSitePlus

Substrates and sites (32):
- BRCA1 (BRCA1 DNA repair associated): S632
- CDC25A (cell division cycle 25A): S40
- CDKN1A (cyclin dependent kinase inhibitor 1A): S98; S130
- CELF1 (CUGBP Elav-like family member 1): S302
- DNMT1 (DNA methyltransferase 1): S127; S954
- EGLN2 (egl-9 family hypoxia inducible factor 2): S130
- FLCN (folliculin): S571; S73; S62
- FLNA (filamin A): S2152; S1459
- FOXM1 (forkhead box M1): T510; T611; S508; S522; T627; S704; S489; S4; T600; T620; S451; S35
- FOXO1 (forkhead box O1): S249
- GATA4 (GATA binding protein 4): S105
- KAT2A (lysine acetyltransferase 2A): T272; S372
- MDM4 (MDM4 regulator of p53): S314
- MEF2D (myocyte enhancer factor 2D): S98; S110
- PELP1 (proline, glutamate and leucine rich protein 1): S477
- RASSF1 (Ras association domain family member 1): S203
- RB1 (RB transcriptional corepressor 1): S780; T356; T826; S795; T252; S788; S249; S612; T373; S608; S807; S811
- RBL1 (RB transcriptional corepressor like 1): S975; T369; S640; S964
- RBL2 (RB transcriptional corepressor like 2): T401; S672; S1035
- RUNX2 (RUNX family transcription factor 2): S465
- RUNX3 (RUNX family transcription factor 3): S356
- SMAD3 (SMAD family member 3): T179; S213; S208; S204; T8
- SOD2 (superoxide dismutase 2): S106
- SPOP (speckle type BTB/POZ protein): S6
- TCF3 (transcription factor 3): S245; S139
- TFE3 (transcription factor binding to IGHM enhancer 3): S246
- TFEB (transcription factor EB): S467; T331; S142; S114
- TOB2 (transducer of ERBB2, 2): S254
- TP53 (tumor protein p53): R249
- TSC2 (TSC complex subunit 2): S1452; S1217
- VCP (valosin containing protein): S664; T509
- WDR77 (WD repeat domain 77): S264; S306; T5
